Organism: Caenorhabditis elegans
Source: Gene Ontology annotations
Aspect: cellular component
Evidence codes: IBA biological aspect of ancestor

Genes annotated directly (2):
- npp-8 (Nucleoporin Nup133/Nup155-like C-terminal domain-containing protein;Nucleoporin Nup133/Nup155-like N-terminal domain-containing protein;Nucleoporin_N domain-containing protein): part of, IBA
- npp-3: part of, IBA

GO term: nuclear pore inner ring
A subcomplex of the nuclear pore complex (NPC) that forms the inner rings of the core scaffold, a lattice-like structure that gives the NPC its shape and strength. In S. cerevisiae, the two inner rings are each composed of Nup192p, Nup188p, Nup170p and Nup157p. In vertebrates, the two inner rings are each composed of Nup205, Nup188 and Nup155. Components are arranged in 8-fold symmetrical 'spokes' around the central transport channel. A single 'spoke', can be isolated and is sometimes referred to as the Nup170 complex.
Identifier: GO:0044611
Synonyms: Nup170 complex
Parent terms: is a nuclear protein-containing complex; part of nuclear pore
